MYL3 (Homo sapiens): relations recorded in curated interaction databases

MYL3 interacts with AGRN (BioGRID) [PMID 29872149]; ATG101 (IntAct/BioGRID) [PMID 21988832]; CASP3 (HPRD) [PMID 12186978]; CBL (BioGRID) [PMID 36470425]; CEBPD (IntAct) [PMID 30833792]; CUL4A (BioGRID) [PMID 32235678]; FTH1 (IntAct/BioGRID) [PMID 21988832]; IQGAP1 (IntAct/BioGRID) [PMID 28514442, 33961781]; LCN1 (BioGRID) [PMID 33961781]; MECOM (BioGRID) [PMID 33961781]; MYC (BioGRID) [PMID 35013218]; MYH10 (IntAct/BioGRID) [PMID 28514442, 33961781]; MYH14 (IntAct/BioGRID) [PMID 28514442, 33961781]; MYH9 (IntAct/BioGRID) [PMID 28514442, 33961781]; MYL4 (BioGRID) [PMID 33961781]; MYO18A (IntAct/BioGRID) [PMID 28514442, 33961781]; NOD2 (IntAct) [PMID 30833792]; SIK2 (BioGRID) [PMID 33947818]; SP1 (BioGRID) [PMID 22266860]; UBC (BioGRID) [PMID 28190767]; YWHAQ (BioGRID) [PMID 20618440]; YWHAZ (IntAct) [PMID 20618440].